GO term: positive regulation of canonical Wnt signaling pathway
Species: Macaca mulatta
Database: Gene Ontology annotations
Description: Any process that increases the rate, frequency, or extent of the Wnt signaling pathway through beta-catenin, the series of molecular signals initiated by binding of a Wnt protein to a frizzled family receptor on the surface of the target cell, followed by propagation of the signal via beta-catenin, and ending with a change in transcription of target genes.
Identifier: GO:0090263
Synonyms: positive regulation of canonical Wnt receptor signaling pathway; positive regulation of canonical Wnt receptor signalling pathway; positive regulation of canonical Wnt-activated signaling pathway; positive regulation of Wnt receptor signaling pathway through beta-catenin
Parent terms: is a positive regulation of Wnt signaling pathway; is a regulation of canonical Wnt signaling pathway
Regulates: positively regulates canonical Wnt signaling pathway
Aspect: biological process
Evidence codes: IBA biological aspect of ancestor; IEA electronic annotation; ISS sequence or structural similarity

Genes annotated directly (1):
- TBL1Y (transducin beta like 1 Y-linked): involved in, ISS

Genes annotated directly: involved in, IEA (51):
ADNP AMER1 ATP6AP2 BAMBI CCAR2 CDH3 COL1A1 CSNK1D DACT1 DDX3X DKK2 EGF EGFR FZD9 GSKIP HHEX ILK JRK KANK1 LRRK1 LRRK2 NFKB1 PIN1 PTK7 RECK
RNF146 RNF220 RUVBL1 SCEL SFRP1 SFRP2 SOX4 SPIN4 TBL1X TBL1XR1 TGFB1 TMEM9 TNKS2 TRPM4 UBE2B USP34 USP46 USP47 VCP WDR20 WDR48 WLS WNK1 WNK2 WNT3A
ZEB2

Genes annotated directly: involved in, IBA; IEA (12):
- RSPO1 (R-spondin 1)
- TMEM198 (transmembrane protein 198)
- LGR5 (leucine rich repeat containing G protein-coupled receptor 5)
- UBR5 (ubiquitin protein ligase E3 component n-recognin 5)
- USP8 (ubiquitin specific peptidase 8)
- LGR4 (leucine rich repeat containing G protein-coupled receptor 4)
- PLEKHA4 (pleckstrin homology domain containing A4)
- FAM53B (family with sequence similarity 53 member B)
- GPC3 (glypican 3)
- ADGRA2 (adhesion G protein-coupled receptor A2)
- GID8 (GID complex subunit 8 homolog)
- FRAT1 (FRAT regulator of WNT signaling pathway 1)

Genes annotated directly: involved in, IBA (17):
- ANKRD66 (ankyrin repeat domain 66)
- CAPRIN2 (caprin family member 2)
- CSNK1E (casein kinase 1 epsilon)
- CSNK1G1 (casein kinase 1 gamma 1)
- CSNK1G2 (casein kinase 1 gamma 2)
- CSNK1G3 (casein kinase 1 gamma 3)
- GPC5 (glypican 5)
- LYPD6 (LY6/PLAUR domain containing 6)
- NEK4 (NIMA related kinase 4)
- NRARP (NOTCH regulated ankyrin repeat protein)
- PPM1B (protein phosphatase, Mg2+/Mn2+ dependent 1B)
- PPM1N (protein phosphatase, Mg2+/Mn2+ dependent 1N (putative))
- RSPO2 (R-spondin 2)
- RSPO3 (R-spondin 3)
- RSPO4 (R-spondin 4)
- ZBED3 (zinc finger BED-type containing 3)
- ZRANB1 (zinc finger RANBP2-type containing 1)

Genes annotated directly: involved in, IEA; IBA (4):
DAAM2, TNKS, PPM1A, XIAP
